Gene list: AKT3
Species: Homo sapiens
Database: Harmonizome dataset PhosphoSitePlus Substrates of Kinases
Description: v-akt murine thymoma viral oncogene homolog 3. The protein encoded by this gene is a member of the AKT, also called PKB, serine/threonine protein kinase family. AKT kinases are known to be regulators of cell signaling in response to insulin and growth factors. They are involved in a wide variety of biological processes including cell proliferation, differentiation, apoptosis, tumorigenesis, as well as glycogen synthesis and glucose uptake. This kinase has been shown to be stimulated by platelet-derived growth factor (PDGF), insulin, and insulin-like growth factor 1 (IGF1). Alternatively splice transcript variants encoding distinct isoforms have been described. [provided by RefSeq, Jul 2008] (NCBI Entrez Gene Database, 10000)
Link: http://www.ncbi.nlm.nih.gov/gene/10000
Set type: kinase
Association: substrate-kinase associations from low-throughput or high-throughput phosphoproteomics data
Measurement: association by data aggregation

Genes (4):
- AGO2 (argonaute RISC catalytic component 2)
- BRAF (B-Raf proto-oncogene, serine/threonine kinase)
- GSK3B (glycogen synthase kinase 3 beta)
- TBX3 (T-box transcription factor 3)
